Organism: Mus musculus
Source: Rat Genome Database disease ontology annotations
Evidence codes: IAGP association of genotype and phenotype; IDA direct assay; IEP expression pattern; IMP mutant phenotype; ISO sequence orthology

Genes annotated directly (176):
- Acaa2: ISO from CTD PMID:18784066
- Acan: treatment, IDA PMID:22833446; ISO PMID:21853458
- Aco1: ISO from CTD PMID:18784066
- Actb: ISO from CTD PMID:18784066
- Adam12: susceptibility, ISO PMID:15334463
- Adam15: IMP PMID:15818704
- Adamts14: ISO PMID:18790654
- Adamts4: treatment, IEP PMID:22432033
- Adamts5: IMP PMID:23982761; ISO PMID:11801682; ISO PMID:17530714; 1 more | disease progression, IMP PMID:23954517 | treatment, IDA PMID:22084394; IEP PMID:22432033; ISO PMID:23546441
- Adgrg2: ISO from CTD PMID:17568789
- Ager: ISO from CTD PMID:16948116 | treatment, ISO PMID:23894457
- Ak4: ISO from CTD PMID:18784066
- Akr1c20 (aldo-keto reductase family 1, member C20): ISO from CTD PMID:18784066
- Akr1c21: ISO from CTD PMID:18784066
- Aldh1a2: ISO from CTD PMID:24728293
- Aspn: ISO from CTD; ISO from OMIM
- Atp1a3 (ATPase, Na+/K+ transporting, alpha 3 polypeptide): ISO from CTD PMID:18784066
- Atp6v1b2: ISO from CTD PMID:18784066
- Bad: ISO PMID:19217321
- Bag6: susceptibility, ISO PMID:25231575
- Bax: ISO PMID:16864079; ISO PMID:19217321
- Bcl2: ISO PMID:16864079; ISO PMID:19217321
- Becn1: IEP PMID:20187128; ISO PMID:20187128
- Bglap: disease progression, ISO PMID:20157712
- Bmp2: susceptibility, ISO PMID:15334463
- Bmp4 (bone morphogenetic protein 4): ISO from CTD PMID:20008919
- Bmp6: ISO from CTD PMID:20008919
- Calca (calcitonin/calcitonin-related polypeptide, alpha): ISO from CTD PMID:16690336
- Casp3: treatment, ISO PMID:29138829
- Casp9: treatment, ISO PMID:29138829
- Cav1: ISO PMID:16508959
- Ccl22: ISO PMID:19942450
- Ccr4: ISO PMID:19942450
- Cd36: susceptibility, ISO PMID:15334463
- Cdkn2a: treatment, ISO PMID:24009074
- Cebpb: susceptibility, IMP PMID:22095691
- Chi3l1 (chitinase 3 like 1): ISO from CTD PMID:18784066
- Cilp: disease progression, ISO PMID:15334463
- Clec3b: disease progression, ISO PMID:15334463
- Clic1 (chloride intracellular channel 1): ISO from CTD PMID:18784066
- Clic4: ISO from CTD PMID:18784066
- Clu (clusterin): ISO from CTD PMID:17568789
- Col1a2: ISO from CTD PMID:18784066
- Col2a1: ISO from CTD PMID:16189708 | onset, ISO PMID:16755660 | treatment, ISO PMID:19216861
- Col5a1: ISO from ClinVar PMID:25741868
- Col6a2: ISO from CTD PMID:18784066
- Comp: ISO from CTD PMID:7670472
- Ctsd: ISO from CTD PMID:18784066
- Ctsk: ISO from CTD PMID:30664745
- Cxcl2: ISO from CTD PMID:15292528
- Cxcl5: ISO from CTD PMID:15292528
- Dapp1: ISO from CTD PMID:18784066
- Ddr2: disease progression, ISO PMID:24938620
- Ddx3x: ISO from CTD PMID:18784066
- Dpep1: ISO from CTD PMID:30664745
- Dpysl2: ISO from CTD PMID:18784066
- Edil3: ISO from CTD PMID:18784066
- Eef2: ISO from CTD PMID:18784066
- Efemp2: ISO PMID:31396630
- Egr1: ISO PMID:10806043
- Eno1 (enolase 1, alpha non-neuron): ISO from CTD PMID:18784066
- Epas1: IMP PMID:20495569; IMP PMID:21869830; ISO PMID:12823854; 1 more
- Ercc1: IEP PMID:24964749
- Esd (esterase D/formylglutathione hydrolase): ISO from CTD PMID:18784066
- Esr1: ISO PMID:19884274; ISO PMID:20417295
- Esr2: ISO PMID:19884274
- Etfa: ISO from CTD PMID:18784066
- Ezr (ezrin): ISO from CTD PMID:18784066
- Fgf18: ISO from CTD PMID:30664745
- Fgfr1: ISO PMID:22393163
- Flt1: ISO PMID:15781004
- Fn1: ISO from ClinVar PMID:25741868; ISO PMID:8646429
- Frzb: ISO from CTD; ISO from ClinVar PMID:25741868 | susceptibility, ISO from OMIM
- Ftl1: ISO from CTD PMID:18784066
- Gabrb3: ISO from ClinVar PMID:28492532
- Gapdh: ISO from CTD PMID:18784066
- Gdf5: IAGP from MouseDO; ISO from OMIM; ISO from CTD PMID:18830904; 1 more
- Gh: ISO PMID:7152485
- Ghr: ISO PMID:23740230
- Gls: ISO from CTD PMID:18784066
- Gnas: ISO from ClinVar PMID:11784876
- Gstk1: ISO from CTD PMID:18784066
- Hadha: ISO from CTD PMID:18784066
- Hbp1: ISO PMID:22586168
- Hfe: ISO PMID:30651232
- Hibch: ISO from CTD PMID:18784066
- Hif1a: IMP PMID:18789153; ISO PMID:12823854
- Hmgb1: IEP PMID:22330250
- Idh2: ISO from CTD PMID:18784066
- Idh3a: ISO from CTD PMID:18784066
- Ifna1: treatment, ISO PMID:30456844
- Ifna16: treatment, ISO PMID:30456844
- Igf1: ISO PMID:2290165
- Igf1r: severity, ISO PMID:8609369
- Igf2 (insulin-like growth factor 2): ISO PMID:22527881
- Igfbp3: ISO PMID:18775662
- Ihh: IEP PMID:24786088; ISO PMID:24786088
- Il1a: ISO PMID:9497936
- Il1b: ISO from CTD PMID:21954917 | treatment, ISO PMID:22890185
- Il4ra: ISO PMID:16647277
- Il5: ISO PMID:22035391
- Immt: ISO from CTD PMID:18784066
- Ins2: ISO PMID:2290165
- Isoc2a: ISO from CTD PMID:18784066
- Jag1: ISO PMID:18354251
- Kcna1: ISO from ClinVar PMID:28492532
- Lep: severity, ISO PMID:14613274
- Lgals3: ISO from CTD PMID:34894372
- Ltbp3: ISO from CTD PMID:11790802
- Malat1: ISO PMID:31472145
- Matn3: IAGP from MouseDO; ISO from CTD; ISO from OMIM; 1 more
- Mir146: ISO PMID:31472145
- Mir34a: ISO PMID:30048987 | treatment, ISO PMID:30048987
- Mmp13: IMP PMID:23982761; ISO PMID:11134178; ISO PMID:16128596; 1 more | treatment, ISO PMID:22890185
- Mmp1a: ISO PMID:9972954
- Mmp1b: ISO PMID:9972954
- Mmp2: ISO PMID:15194590
- Mmp3: ISO PMID:15194590; ISO PMID:16128596
- Mmp8: ISO PMID:15194590
- Mmp9 (matrix metallopeptidase 9): ISO PMID:15194590
- Msn: ISO from CTD PMID:18784066
- Mtor (mechanistic target of rapamycin kinase): IMP PMID:24651621 | treatment, IMP PMID:22084394
- Mvp: ISO from CTD PMID:18784066
- Myh13: ISO from CTD PMID:18784066
- Napepld: ISO PMID:20722027
- Ncor2: susceptibility, ISO PMID:15334463
- Ndufs8: ISO from CTD PMID:18784066
- Ndufv1: ISO from CTD PMID:18784066
- Nfatc1: treatment, ISO PMID:34738623
- Ngf: treatment, ISO PMID:25677108; ISO PMID:33806315
- Nme2: ISO from CTD PMID:18784066
- Opa1: ISO from CTD PMID:18784066
- P3h3: ISO from CTD PMID:18784066
- Pdcd6ip: ISO from CTD PMID:18784066
- Pdha1: ISO from CTD PMID:18784066
- Pecam1: ISO PMID:21864409
- Pik3r1: ISO PMID:31472145
- Plcd1: ISO from CTD PMID:18784066
- Plod2: ISO from CTD PMID:18784066
- Pls3: ISO from CTD PMID:18784066
- Pomc: ISO PMID:21378032
- Pou3f3: ISO from CTD PMID:17568789
- Pparg: ISO from CTD PMID:17568789
- Ppp2r1a: ISO from CTD PMID:18784066
- Psmb1: ISO from CTD PMID:18784066
- Ptger2: treatment, ISO PMID:29380171; ISO PMID:39273553
- Ptgs2: ISO from CTD PMID:32004530 | susceptibility, ISO PMID:15334463 | treatment, ISO PMID:29380171
- Ran: ISO from CTD PMID:18784066
- Rcn3: ISO from CTD PMID:18784066
- Rpl13: ISO from ClinVar PMID:23956136
- Runx2: ISO from CTD PMID:20008919
- S100a4: ISO from CTD PMID:16948116
- Scrn1: ISO from CTD PMID:18784066
- Sdcbp: ISO from CTD PMID:18784066
- Sdha: ISO from CTD PMID:18784066
- Sec23a: ISO from CTD PMID:18784066
- Serpina1e: ISO PMID:20434574
- Sgcg: ISO from CTD PMID:17568789
- Slc2a1: ISO from CTD PMID:18973239
- Smad3: IAGP from MouseDO; ISO from CTD PMID:21217753
- Sod2: ISO from CTD PMID:15292528
- Tent5a: susceptibility, ISO PMID:25231575
- Tfpi2 (tissue factor pathway inhibitor 2): ISO from CTD PMID:15292528
- Tgfb1: ISO from CTD PMID:30664745
- Tgm2: ISO from CTD PMID:18784066
- Tnfrsf10b: ISO PMID:14872496
- Tnfrsf11b: disease progression, ISO PMID:15334463
- Tnfsf10: ISO PMID:14872496
- Tnfsf15: ISO from CTD PMID:30664745
- Trap1: ISO from CTD PMID:18784066
- Trim2: ISO from CTD PMID:17568789
- Trpv4: ISO from CTD PMID:21964574
- Txnrd1 (thioredoxin reductase 1): ISO from CTD PMID:18784066
- Vdac2 (voltage-dependent anion channel 2): ISO from CTD PMID:18784066
- Vim (vimentin): ISO from CTD PMID:16876394
- Ywhaq: ISO from CTD PMID:18784066

Genes annotated directly: IAGP from MouseDO (10):
- Atp7a (ATPase, copper transporting, alpha polypeptide)
- Bmp7 (bone morphogenetic protein 7)
- Bmpr1a (bone morphogenetic protein receptor, type 1A)
- Col11a1 (collagen, type XI, alpha 1)
- Col9a1 (collagen, type IX, alpha 1)
- Enpp1 (ectonucleotide pyrophosphatase/phosphodiesterase 1)
- Erg (ETS transcription factor)
- Errfi1 (ERBB receptor feedback inhibitor 1)
- Myl3 (myosin, light polypeptide 3)
- Tgfbr1 (transforming growth factor, beta receptor I)

Shown not to apply (3):
- Aspn : no association, ISO PMID:16542493
- Col1a1 (collagen, type I, alpha 1)
- Adamts5 : no association, ISO PMID:18240210

Further genes annotated to more specific terms (75):
Efemp1 Hspa5 Ltbp1 Trpv1 Casp7 Eif2ak3 Slc26a2 Mapk3 Hsp90aa1 Il11 Hspa1a Dusp1 Anxa5 Skp2 Lmx1b Rps6 Cyp19a1 Serpinf1 Cxcl15 Dgat2 Casp8 Col1a1 Lepr Lpar1 Smo
Hdac9 Dll4 Mir337 Wwp2 Ptges Ar Lrpap1 Atf6 Astn2 Tnc Gsr Il4 Il2 Fgfr3 Dkk1 Mapt Anxa2 Itih1 Ccr2 Eef1a1 Map1lc3a Ern1 Crhr1 Ctnnb1 Col10a1
Casp12 Ulk1 Ncam1 Hmgb2 Il6 Vdr F2 Kl Diablo Fas Ddit3 Lrp5 Filip1 Chadl Hspa1b Sbno1 B2m Tnf Map1lc3b Casp6 Penk Chit1 Mir219a-1 Epo Tgfa

Disease: osteoarthritis
An arthritis that has material basis in worn out cartilage located in joint.
Identifier: DOID:8398
Synonyms: degenerative arthritides; Degenerative Arthritis; degenerative joint disease; DIPOA; GOA1; hypertrophic arthritis
Parent terms: is a rheumatic disease; is a arthritis; is a Diseases of the Aged
Child terms with annotated genes: Osteoarthritis with Mild Chondrodysplasia (1); SHORT STATURE AND ADVANCED BONE AGE, WITH OR WITHOUT EARLY-ONSET OSTEOARTHRITIS AND/OR OSTEOCHONDRITIS DISSECANS (1); Knee Osteoarthritis (53); Osteoarthritis, Experimental (19); Spine Osteoarthritis (7); Osteoarthritis, Hip (28); Digital Arthropathy-Brachydactyly, Familial (1); Temporomandibular Joint Osteoarthritis (11)
